Organism: Homo sapiens
Source: HGNC gene groups

Members (8):
- IGHMBP2 (immunoglobulin mu DNA binding protein 2)
- ZFAND1
- ZFAND2A
- ZFAND2B
- ZFAND3
- ZFAND4
- ZFAND5
- ZFAND6

Gene group: Zinc fingers AN1-type (ZFAND)
In molecular biology, the AN1-type zinc finger domain, which has a dimetal (zinc)-bound alpha/beta fold. This domain was first identified as a zinc finger at the C terminus of AN1, a ubiquitin-like protein in Xenopus laevis. The AN1-type zinc finger contains six conserved cysteines and two histidines that could potentially coordinate 2 zinc atoms.
Identifier: HGNC group 63
Parent terms: subgroup of Zinc fingers
